Gene set: Cutis laxa
Species: Homo sapiens
Database: Enrichr library Rare Diseases AutoRIF ARCHS4 Predictions
Set type: genes associated with a disease
Resource: https://amp.pharm.mssm.edu/geneshot/

Genes (200):
ABL1 ACTN1 ACTN4 ADAM9 ADAMTS2 ADGRA2 AKT1 ANKRD52 ANO6 ANXA5 ARHGEF17 BGN BMP1 C1R CALD1 CALR CALU CAPN2 CAPNS1 CAVIN1 CCDC80 CD151 CD248 CD81 CDC42BPB
CDC42EP1 CDH11 CHPF CHPF2 CKAP4 CLIC4 CLMP CNOT12 COL12A1 COL16A1 COL1A1 COL1A2 COL4A2 COL5A1 COL5A2 COL6A1 COL6A2 COL6A3 COPG1 COPZ2 CREB3L1 CRIM1 CRTAP CTHRC1 CYB5R3
CYTH3 DAB2 DAPK3 DDR2 ECE1 EFEMP2 EHD2 EMILIN1 ENG EPAS1 EVC EXT1 EXT2 FBLN2 FBLN5 FBN1 FKBP10 FKBP9 FLII FLNA FN1 FRMD6 FSTL1 GALNT2 GANAB
GAS6 GNG12 GPC1 H6PD HDLBP HEG1 IGFBP4 IGFBP6 INPPL1 ISLR ITGA11 ITGB1 ITGB5 ITGBL1 JCAD KANK2 KDELR2 KIRREL1 LAMA4 LAMB1 LAMB2 LAMC1 LAMP1 LASP1 LGALS1
LMNA LOX LOXL1 LOXL2 LRP1 LRP10 LRRC59 LTBP1 LTBP2 MARVELD1 MFGE8 MGAT1 MGAT4B MMP14 MMP2 MOGS MRC2 MRGPRF MXRA8 MYH9 MYL9 MYO1C MYOF NAGLU NDST1
NEK7 NFE2L1 NIBAN2 NID1 NOMO1 NOMO2 NTN4 NUCB1 OSMR P4HB PARVA PCOLCE PDGFRB PDLIM7 PIEZO1 PLOD1 PLOD3 PLXNB2 PLXND1 POFUT2 PTK7 PVR PXDC1 PXDN RAB11FIP5
RCN3 RECK RHOC RNH1 RRAS RRBP1 SCARF2 SDF4 SEC24D SEC61A1 SELENON SERPINH1 SH3PXD2A SHC1 SLC12A4 SLC38A10 SLC39A13 SLC39A7 SLC4A2 SNX33 SNX9 SPARC SSC5D STC2 SURF4
SYDE1 SZRD1 TAGLN TAOK2 TBC1D2B TFE3 TGFB1I1 TGFBI TIMP2 TLN1 TMBIM1 TMEM214 TNS3 TPM2 TPM4 TRAM2 TSPAN4 TUBB6 VASN VCL VEGFC WDR1 ZC3H7B ZDHHC5 ZNF469
